Organism: Gallus gallus
Source: Gene Ontology annotations
Aspect: biological process
Evidence codes: IEA electronic annotation

Genes annotated directly (1):
- POT1 (protection of telomeres 1): involved in, IEA

GO term: positive regulation of telomeric D-loop disassembly
Any process that activates or increases the frequency, rate or extent of telomeric D-loop disassembly.
Identifier: GO:1905840
Synonyms: up regulation of telomeric D-loop disassembly; up-regulation of telomeric D-loop disassembly; upregulation of telomeric D-loop disassembly
Parent terms: is a positive regulation of telomeric loop disassembly; is a regulation of telomeric D-loop disassembly
Regulates: positively regulates telomeric D-loop disassembly
